Organism: Gallus gallus
Source: Gene Ontology annotations
Aspect: biological process
Evidence codes: IBA biological aspect of ancestor; IEA electronic annotation; IMP mutant phenotype

Genes annotated directly (2):
- PTRH2 (peptidyl-tRNA hydrolase 2): involved in, IBA; IEA
- PTK2 (protein tyrosine kinase 2): involved in, IMP PMID:15340073

Genes annotated directly: involved in, IEA (9):
SRC, NOTCH1, CAV1, MCL1, TLE1, ITGB1, BCL2, NTRK2, A0A8V0ZI40

GO term: negative regulation of anoikis
Any process that stops, prevents or reduces the frequency, rate or extent of anoikis.
Identifier: GO:2000811
Synonyms: negative regulation of detachment induced cell death; negative regulation of suspension induced apoptosis
Parent terms: is a negative regulation of apoptotic process; is a regulation of anoikis
Regulates: negatively regulates anoikis
